plasma membrane raft organization
Gallus gallus, Gene Ontology annotations

A process that is carried out at the cellular level which results in the assembly, arrangement of constituent parts, or disassembly of plasma membrane rafts.

Identifier: GO:0044857
Parent terms: is a membrane raft organization; part of plasma membrane organization
Child terms with annotated genes: plasma membrane raft assembly (6)
Aspect: biological process
Evidence codes: IEA electronic annotation

Genes annotated directly (1):
- FA2H (fatty acid 2-hydroxylase): involved in, IEA

Further genes annotated to more specific terms (6):
- CAV1 (caveolin 1)
- CAV2 (caveolin 2)
- CAV3 (caveolin 3)
- EMP2 (epithelial membrane protein 2)
- ILK (integrin linked kinase)
- PACSIN2 (protein kinase C and casein kinase substrate in neurons 2)
